positive regulation of lamellipodium morphogenesis (GO:2000394)
Mus musculus, miEAA, GO Annotations indirect mature

microRNAs (3):
mmu-miR-145a-5p, mmu-miR-143-3p, mmu-miR-340-5p
